# Congenital Torticollis

Organism: Rattus norvegicus
Source: Rat Genome Database disease ontology annotations
Evidence codes: ISO sequence orthology

Genes annotated directly (1):
- Trpm3 (transient receptor potential cation channel, subfamily M, member 3): ISO from ClinVar PMID:25741868

Identifier: DOID:9008633
Synonyms: Congenital muscular torticollis; Familial spasmodic torticollis; Familial torticollis
Parent terms: is a cervical dystonia
